# Pericytes, Lung

Organism: Homo sapiens
Source: singleCellBase
Tissue: Lung

Markers, PMID 31405848 (5):
CSPG4, MCAM, NES, PDGFRB, RGS5

Markers, PMID 31221805 (2):
RGS5 RERGL

Markers, PMID 31619469 (2):
- PDGFR_
- THY1 (Thy-1 cell surface antigen)

Markers, PMID 32042191 (8):
ACTA2, CDH5, PDGFRB, SOX2, SOX9, PDGFRA, CD34, CDH1

Papers: Single-cell analysis reveals fibroblast heterogeneity and myofibroblasts in systemic sclerosis-associated interstitial lung disease | Proliferating SPP1/MERTK-expressing macrophages in idiopathic pulmonary fibrosis | Transcriptional Characterisation of Human Lung Cells Identifies Novel Mesenchymal Lineage Markers | Regenerative lineages and immune-mediated pruning in lung cancer metastasis
